# patients of citalopram responders

Organism: Homo sapiens
Source: Enrichr library Enrichr Users Contributed Lists 2020
Set type: gene lists contributed by users
Resource: https://maayanlab.cloud/Enrichr

Genes (109):
- ADK (adenosine kinase)
- AK4 (adenylate kinase 4)
- AK4P3 (adenylate kinase 4 pseudogene 3)
- B3GALT1 (beta-1,3-galactosyltransferase 1)
- BRICD5 (BRICHOS domain containing 5)
- CD151 (CD151 molecule (Raph blood group))
- CD320 (CD320 molecule)
- CDK11A (cyclin dependent kinase 11A)
- CDK11B (cyclin dependent kinase 11B)
- CDK14 (cyclin dependent kinase 14)
- CEACAM19 (CEA cell adhesion molecule 19)
- CERS3 (ceramide synthase 3)
- CLGN (calmegin)
- CRYL1 (crystallin lambda 1)
- CTTNBP2 (cortactin binding protein 2)
- CYP4V2 (cytochrome P450 family 4 subfamily V member 2)
- DAPK1 (death associated protein kinase 1)
- DCAF4 (DDB1 and CUL4 associated factor 4)
- DCAF4L1 (DDB1 and CUL4 associated factor 4 like 1)
- DCAF4L2 (DDB1 and CUL4 associated factor 4 like 2)
- DPT (dermatopontin)
- ECI1 (enoyl-CoA delta isomerase 1)
- EIF3E (eukaryotic translation initiation factor 3 subunit E)
- EIF4E3 (eukaryotic translation initiation factor 4E family member 3)
- ELMOD2 (ELMO domain containing 2)
- EMC2 (ER membrane protein complex subunit 2)
- EPCAM (epithelial cell adhesion molecule)
- FAM217A (family with sequence similarity 217 member A)
- FLYWCH1 (FLYWCH-type zinc finger 1)
- FMO4 (flavin containing dimethylaniline monoxygenase 4)
- FMOD (fibromodulin)
- FXYD5 (FXYD domain containing ion transport regulator 5)
- GABRP (gamma-aminobutyric acid type A receptor subunit pi)
- GLIS1 (GLIS family zinc finger 1)
- GNPTG (N-acetylglucosamine-1-phosphate transferase subunit gamma)
- GOLGA3 (golgin A3)
- GOLIM4 (golgi integral membrane protein 4)
- GRAMD1C (GRAM domain containing 1C)
- HSD17B8 (hydroxysteroid 17-beta dehydrogenase 8)
- ITFG1 (integrin alpha FG-GAP repeat containing 1)
- KCNJ16 (potassium inwardly rectifying channel subfamily J member 16)
- KIFC2 (kinesin family member C2)
- KLKB1 (kallikrein B1)
- KRTAP5-10 (keratin associated protein 5-10)
- KRTAP5-2 (keratin associated protein 5-2)
- KRTAP5-5 (keratin associated protein 5-5)
- KRTAP5-7 (keratin associated protein 5-7)
- L2HGDH (L-2-hydroxyglutarate dehydrogenase)
- LGALSL (galectin like)
- LRP1B (LDL receptor related protein 1B)
- LRRC37A (leucine rich repeat containing 37A)
- LRRC37A2 (leucine rich repeat containing 37 member A2)
- LRRC37A3 (leucine rich repeat containing 37 member A3)
- LRRC37B (leucine rich repeat containing 37B)
- MAG (myelin associated glycoprotein)
- MCC (MCC regulator of Wnt signaling pathway)
- MDM4 (MDM4 regulator of p53)
- MRPL28 (mitochondrial ribosomal protein L28)
- MRPL37 (mitochondrial ribosomal protein L37)
- MSLN (mesothelin)
- MSLNL (mesothelin like)
- NDRG1 (N-myc downstream regulated 1)
- NOC4L (nucleolar complex associated 4 homolog)
- NSD1 (nuclear receptor binding SET domain protein 1)
- OLR1 (oxidized low density lipoprotein receptor 1)
- ORC6 (origin recognition complex subunit 6)
- OSER1 (oxidative stress responsive serine rich 1)
- OXNAD1 (oxidoreductase NAD binding domain containing 1)
- PDE9A (phosphodiesterase 9A)
- PDPN (podoplanin)
- PEPD (peptidase D)
- PLCH2 (phospholipase C eta 2)
- PODXL (podocalyxin like)
- PPME1 (protein phosphatase methylesterase 1)
- PREP (prolyl endopeptidase)
- PRR19 (proline rich 19)
- RAB40C (RAB40C, member RAS oncogene family)
- RAPGEFL1 (Rap guanine nucleotide exchange factor like 1)
- RFX1 (regulatory factor X1)
- RGS11 (regulator of G protein signaling 11)
- RPUSD1 (RNA pseudouridine synthase domain containing 1)
- RTN4 (reticulon 4)
- SACM1L (SAC1 like phosphatidylinositide phosphatase)
- SGCD (sarcoglycan delta)
- SIVA1 (SIVA1 apoptosis inducing factor)
- SLC12A2 (solute carrier family 12 member 2)
- SLC1A7 (solute carrier family 1 member 7)
- SLC22A5 (solute carrier family 22 member 5)
- SLC25A42 (solute carrier family 25 member 42)
- SLC33A1 (solute carrier family 33 member 1)
- SLC36A4 (solute carrier family 36 member 4)
- SLC6A3 (solute carrier family 6 member 3)
- SNX5 (sorting nexin 5)
- SSBP3 (single stranded DNA binding protein 3)
- STEAP1 (STEAP family member 1)
- STEAP1B (STEAP family member 1B)
- STEAP2 (STEAP2 metalloreductase)
- STON1 (stonin 1)
- STON1-GTF2A1L (STON1-GTF2A1L readthrough)
- TMEM108 (transmembrane protein 108)
- TMEM183A (transmembrane protein 183A)
- TMEM183BP (transmembrane protein 183B, pseudogene)
- TMEM204 (transmembrane protein 204)
- VPREB3 (V-set pre-B cell surrogate light chain 3)
- WDR24 (WD repeat domain 24)
- WFIKKN1 (WAP, follistatin/kazal, immunoglobulin, kunitz and netrin domain containing 1)
- XTBD1 (XRN2 binding domain containing 1)
- ZBTB45 (zinc finger and BTB domain containing 45)
- ZNF605 (zinc finger protein 605)
